Organism: Saccharomyces cerevisiae S288C
Source: Gene Ontology annotations
Aspect: biological process
Evidence codes: IDA direct assay

Genes annotated directly (2):
- HST4 (NAD-dependent histone deacetylase HST4): involved in, IDA PMID:31167142
- HST3 (NAD-dependent histone deacetylase HST3): involved in, IDA PMID:31167142

Further genes annotated to more specific terms (3):
CBC2 STO1 RPO21

GO term: mRNA transcription
The cellular synthesis of messenger RNA (mRNA) from a DNA template.
Identifier: GO:0009299
Synonyms: cellular mRNA transcription
Parent terms: is a DNA-templated transcription; is a mRNA metabolic process
Child terms with annotated genes: mRNA transcription by RNA polymerase II (3)
